# Progressive osseous heteroplasia

Organism: Homo sapiens
Source: Orphanet rare diseases and associated genes

Progressive osseous heteroplasia (POH) is a rare genetic bone disorder characterized clinically by progressive extraskeletal bone formation presenting in early life with cutaneous ossification, that progressively involves subcutaneous and then subsequently deep connective tissues, including muscle and fascia. POH overlaps with a number of related genetic disorders including Albright hereditary osteodystrophy, pseudohypoparathyroidism, and primary osteoma cutis, that share the common features of superficial heterotopic ossification in association with inactivating mutations of GNAS gene (20q13.2-q13.3), coding for guanine nucleotide-binding proteins. POH can, however, be distinguished clinically by the deep and progressive nature of the heterotopic bone formation.

Associated genes (1):
- GNAS (GNAS complex locus): disease-causing germline mutation(s) (loss of function), PMID:14723729 PMID:20427508 PMID:17321228

Identifier: ORPHA:2762
Parent terms: is a Primary bone dysplasia with disorganized development of skeletal components; is a Primary bone dysplasia with progressive ossification of skin, skeletal muscle, fascia, tendons and ligaments; is a Other genetic dermis disorder; is a Other dermis disorder
